Sunitinib (SU-11248)
Homo sapiens, DSigDB

Evidence: kinase inhibitor profiling, MRC panel

Targets (9):
- CHEK2 (checkpoint kinase 2): 9.0% of control activity at 1.00uM
- CLK2 (CDC like kinase 2): 6.0% of control activity at 1.00uM
- CSNK1D (casein kinase 1 delta): 9.0% of control activity at 1.00uM
- MAP2K2 (mitogen-activated protein kinase kinase 2): 10.0% of control activity at 1.00uM
- MAP3K7 (mitogen-activated protein kinase kinase kinase 7): 8.0% of control activity at 1.00uM
- MYLK (myosin light chain kinase): 14.0% of control activity at 1.00uM
- NTRK1 (neurotrophic receptor tyrosine kinase 1): 10.0% of control activity at 1.00uM
- PHKA2 (phosphorylase kinase regulatory subunit alpha 2): 12.0% of control activity at 0.10uM; 5.0% of control activity at 1.00uM
- YES1 (YES proto-oncogene 1, Src family tyrosine kinase): 15.0% of control activity at 1.00uM
